phosphatidylinositol 3-kinase complex, class i
Homo sapiens, Harmonizome dataset COMPARTMENTS Text-mining Protein Localization Evidence Scores

A phosphatidylinositol 3-kinase complex that contains a catalytic and a regulatory subunit of a phosphatidylinositol 3-kinase (PI3K) enzyme, plus one or more adaptor proteins. Class I PI3Ks phosphorylate phosphatidylinositol [PI], phosphatidylinositol-4-phosphate [PI(4)P] and phosphatidylinositol-4,5-bisphosphate [PI(4,5)P2], and are divided into subclasses A and B according to the type of adaptor subunit with which they associate. The class I PI3K subfamily of genes comprises members in vertebrates, worm and fly, but none in yeast. (Gene Ontology, GO_0097651)

Set type: cellular component
Association: protein-cellular component associations from automated text-mining of biomedical literature
Measurement: association by text-mining

Genes (55):
PIK3CB, PIK3CD, PIK3CA, PIK3CG, AKT1, ARHGEF25, PIK3R2, PIK3R1, SRC, PLEK, PTEN, PIK3R3, CCNF, TNS1, IMMT, PIK3R6, CCL11, CSF1R, MTOR, PIK3C2A, CSF1, INS, PDGFRB, VPS16, RILP,
CSH1, CSH2, IRS2, GNA15, RAG2, GNA11, BTK, INPP5A, SNAI2, INPPL1, A1BG, GAB2, AGAP2, PTPN11, VAV2, NF1, TLR6, SYK, EGFR, PLCG2, RAC2, C5AR1, CAPNS1, PIK3C3, TAT,
TLR1, SELE, MAPK14, IRS1, CCND2
